# SERPINB8

Organism: Homo sapiens
Source: Harmonizome dataset Pathway Commons Protein-Protein Interactions
Set type: interacting protein
Association: protein-protein associations from low-throughput or high-throughput protein-protein interaction data
Measurement: association by data aggregation

serpin peptidase inhibitor, clade B (ovalbumin), member 8. The superfamily of high molecular weight serine proteinase inhibitors (serpins) regulate a diverse set of intracellular and extracellular processes such as complement activation, fibrinolysis, coagulation, cellular differentiation, tumor suppression, apoptosis, and cell migration. Serpins are characterized by well-conserved a tertiary structure that consists of 3 beta sheets and 8 or 9 alpha helices (Huber and Carrell, 1989 [PubMed 2690952]). A critical portion of the molecule, the reactive center loop connects beta sheets A and C. Protease inhibitor-8 (PI8; SERPINB8) is a member of the ov-serpin subfamily, which, relative to the archetypal serpin PI1 (MIM 107400), is characterized by a high degree of homology to chicken ovalbumin, lack of N- and C-terminal extensions, absence of a signal peptide, and a serine rather than an asparagine residue at the penultimate position (summary by Bartuski et al., 1997 [PubMed 9268635]).[supplied by OMIM, Jan 2010] (NCBI Entrez Gene Database, 5271)

Genes (366):
AARS1, ABCD1, ACLY, ACOT8, ACTG1, ACTG2, ACTN1, ACTN2, ACTN3, ACTN4, ADK, AFG3L2, AGPAT5, AHCY, AIMP1, ALAD, ALDH18A1, ALDH1L2, ALDH2, AP1B1, AP2B1, AP3B1, APEH, ARHGAP4, ARHGEF2,
ARHGEF7, ATAD1, ATAD3A, ATAD3C, ATG7, ATL3, ATP1A1, ATP1A2, ATP1A3, ATP1A4, ATP2A1, ATP2A2, ATP2A3, ATP2B1, ATP2B2, ATP2B3, ATP2B4, ATP4A, ATP5F1B, ATP6V1A, ATP6V1B2, ATP6V1H, ATXN10, BABAM2, BAG6,
BCL2, BUB3, BZW2, CAMK2D, CAND1, CANX, CAP1, CAPN2, CAPZA1, CARD9, CARS1, CAT, CCT2, CCT3, CCT5, CCT6A, CCT7, CCT8, CDC37, CHI3L1, CKAP4, CLGN, CLTC, CNOT10, CNOT11,
CNOT3, COLGALT1, COPA, COPB1, COPB2, COPE, COPG1, COPG2, CORO7, CPSF6, CPT1A, CSDE1, CSE1L, CSTF3, CTPS1, CTPS2, CUL4A, CUL4B, CYFIP1, CYFIP2, CYRIA, CYRIB, DARS1, DCTN2, DDB1,
DDOST, DHCR24, DHCR7, DHX15, DHX9, DLST, DNAJA1, DNAJA2, DNAJC9, DNM1, DNM1L, DNM2, DNM3, DOCK8, DPYSL2, DYNC1I2, DYNC1LI2, EEF1D, EEF1G, EEF2, EFTUD2, EIF3B, EIF3D, EIF3F, EIF3H,
EIF4A1, EIF4A2, EIF4G1, EIF4G3, ELMO2, ERGIC3, ERLIN1, ERLIN2, ESYT1, ESYT2, EXOC5, F10, F2, FAF2, FAR1, FASN, FDFT1, FKBP8, FURIN, GALK1, GARS1, GART, GFPT1, GFPT2, GMPS,
GNA12, GNA13, GNAI2, GNAI3, GNAL, GNAO1, GNAS, GNAT3, GRK2, GRK3, HADHA, HADHB, HARS1, HAT1, HEATR3, HNF4A, HNRNPD, HNRNPH1, HNRNPM, HNRNPR, HSP90AA1, HSP90AA2P, HSP90AA4P, HSP90AB1, HSP90AB2P,
HSP90AB4P, HSP90B1, HSPA9, HSPD1, IARS1, IDH1, IDH2, IKBIP, IKBKB, IKBKG, ILKAP, IMMT, IMPDH2, IPO5, IPO7, IPO8, IPO9, ITGB2, KARS1, KCTD12, KHSRP, KIF5A, KIF5B, KIF5C, KLC1,
KPNB1, KTN1, LANCL1, LARS1, LCP1, LMAN2, LPCAT1, LPCAT2, LRPPRC, LRRC8C, M6PR, MAPK1, MARS1, MCM2, MCM4, MCM6, MOGS, MSH2, MTA2, MYH9, MYO1E, MYO1F, NCAPG, NCKAP1L, NCSTN,
NDUFS1, NEK9, NIBAN1, NOMO1, NONO, NRDC, NSF, NUCLEOLIN, OGDH, OGDHL, OLA1, ONECUT1, OPLAH, OTULINL, PABPC1, PABPC3, PABPC4, PAICS, PCBP1, PCBP2, PDCD6IP, PDHA1, PDHB, PDIA6, PFKL,
PFKP, PHGDH, PLAA, PLAU, PLAUR, PLIN3, PLOD1, PLS1, PLS3, POLD1, PPA2, PPP1CA, PPP1CB, PPP1CC, PPP2CB, PPP2R2A, PPT1, PRKACA, PRKACB, PRKAG1, PRKCD, PRKDC, PRMT1, PRMT5, PRR4,
PRSS1, PSMC3, PSMC4, PSMC5, PSMC6, PSMD1, PSMD11, PSMD12, PSMD13, PSMD14, PSMD2, PSMD3, PSMD6, PSMD7, PTK2B, QARS, RARS1, RBBP4, RNH1, RNPEP, RPLP0, RPS6KA1, RPS6KA2, RPS6KA3, RRM1,
SART3, SCAMP3, SCCPDH, SCFD2, SCYL1, SDHA, SEC23B, SEC63, SERPINB2, SERPINH1, SF3A1, SFXN3, SH3BP1, SLC1A5, SLC25A12, SLC25A13, SLC25A24, SLC3A2, SLC7A5, SMARCB1, SQOR, SRPRA, STAT3, STXBP2, SUMO2,
SUN2, SURF4, SYNCRIP, TAF1, TARS1, TECR, TIMM50, TMPO, TNPO1, TNPO2, TPP1, TRAP1, TRIM28, TRIP13, TUBAL3, TUBB1, TUBB3, TUBB4A, TUBB8, TUFM, UBA1, UBA7, UBC, UBE3C, UQCRC2,
USP15, VARS1, VCP, VDAC2, VPS35, WASHC5, WDR77, XPO1, XPO4, XPO7, XPOT, XRCC4, XRCC5, XRCC6, ZMPSTE24, ZWILCH

Link: http://www.ncbi.nlm.nih.gov/gene/5271
